hypoxia-inducible factor-proline dioxygenase activity
Xenopus laevis, Gene Ontology annotations

Catalysis of the reaction: 2-oxoglutarate + L-prolyl-[hypoxia-inducible factor alpha subunit] + O2 = CO2 + succinate + trans-4-hydroxy-L-prolyl-[hypoxia-inducible factor alpha subunit].

Identifier: GO:0160082
Synonyms: HIF prolyl hydroxylase
Parent terms: is a peptidyl-proline 4-dioxygenase activity
Aspect: molecular function
Evidence codes: IEA electronic annotation

Genes annotated directly: enables, IEA (6):
- egln1.S (egl-9 family hypoxia-inducible factor 1 S homeolog)
- egln2.L (egl-9 family hypoxia-inducible factor 2 L homeolog)
- egln3.L (egl-9 family hypoxia-inducible factor 3 L homeolog)
- egln3.S (egl-9 family hypoxia-inducible factor 3 S homeolog)
- p4htm.L (prolyl 4-hydroxylase, transmembrane (endoplasmic reticulum) L homeolog)
- p4htm.S (prolyl 4-hydroxylase, transmembrane (endoplasmic reticulum) S homeolog)
